microRNA set: GO0055085 transmembrane transport
Species: Mus musculus
Database: miEAA, miRWalk GO mature

microRNAs (34):
- mmu-let-7b-5p
- mmu-miR-124-3p
- mmu-miR-136-5p
- mmu-miR-140-5p
- mmu-miR-149-5p
- mmu-miR-15a-5p
- mmu-miR-17-5p
- mmu-miR-181a-5p
- mmu-miR-190a-5p
- mmu-miR-19b-3p
- mmu-miR-1a-3p
- mmu-miR-206-3p
- mmu-miR-223-3p
- mmu-miR-24-3p
- mmu-miR-26a-5p
- mmu-miR-297a-5p
- mmu-mir-29a
- mmu-miR-29b-3p
- mmu-miR-29c-3p
- mmu-miR-301b-3p
- mmu-miR-30a-5p
- mmu-miR-30e-5p
- mmu-miR-324-3p
- mmu-miR-340-5p
- mmu-miR-34b-5p
- mmu-miR-362-5p
- mmu-miR-425-5p
- mmu-miR-451a
- mmu-miR-541-5p
- mmu-miR-665-3p
- mmu-miR-758-3p
- mmu-miR-7b-5p
- mmu-miR-9-5p
- mmu-miR-96-5p
